Organism: Homo sapiens
Source: miEAA, miRWalk GO mature

microRNAs (13):
- hsa-let-7e-5p
- hsa-miR-149-5p
- hsa-miR-20a-5p
- hsa-miR-192-5p
- hsa-miR-26b-5p
- hsa-miR-215-5p
- hsa-miR-193b-3p
- hsa-miR-30a-5p
- hsa-miR-23b-3p
- hsa-miR-124-3p
- hsa-miR-16-5p
- hsa-miR-151a-3p
- hsa-let-7b-5p

microRNA set: GO0000089 mitotic metaphase
